# ribonuclease III activity

Organism: Candida dubliniensis CD36
Source: Gene Ontology annotations
Aspect: molecular function
Evidence codes: IEA electronic annotation

Catalysis of the endonucleolytic cleavage of RNA with 5'-phosphomonoesters and 3'-OH termini; makes two staggered cuts in both strands of dsRNA, leaving a 3' overhang of 2 nt.

Genes annotated directly: enables, IEA (5):
CD36_11790, CD36_25730, CD36_82740, CDL1, MRPL3

Identifier: GO:0004525
Parent terms: is a RNA endonuclease activity producing 5'-phosphomonoesters, hydrolytic mechanism; is a double-stranded RNA-specific ribonuclease activity
